# urinary tract smooth muscle contraction

Organism: Homo sapiens
Source: Harmonizome dataset GO Biological Process Annotations 2025
Set type: biological process
Association: gene-biological process associations from curated gene annotations
Measurement: association by literature curation

A process in which force is generated within smooth muscle tissue, resulting in a change in muscle geometry. This process occurs in the urinary tract. Force generation involves a chemo-mechanical energy conversion step that is carried out by the actin/myosin complex activity, which generates force through ATP hydrolysis. The urinary tract consists of organs of the body that produce and discharge urine. These include the kidneys, ureters, bladder, and urethra. (Gene Ontology, GO_0014848)

Genes (1):
- ATP2B4 (ATPase plasma membrane Ca2+ transporting 4)

Link: http://amigo.geneontology.org/amigo/term/GO:0014848
